WHIM syndrome 1
Homo sapiens, GenCC gene-disease validity submissions

Identifier: MONDO:8000006

Genes (1):
- CXCR4 (C-X-C motif chemokine receptor 4): strong (autosomal dominant, Labcorp Genetics (formerly Invitae)) PMID:2139496 PMID:12692554; definitive (autosomal dominant, G2P) PMID:12692554
